GO term: mucin granule
Species: Rattus norvegicus
Database: Gene Ontology annotations
Description: A secretory granule that contains mucin.
Identifier: GO:0098594
Parent terms: is a secretory granule
Aspect: cellular component
Evidence codes: IBA biological aspect of ancestor; ISO sequence orthology

Genes annotated directly (2):
- Slc17a9 (solute carrier family 17 member 9): is active in, ISO
- Vamp8 (vesicle-associated membrane protein 8): is active in, IBA | located in, ISO
